# ADAM17

Organism: Homo sapiens
Source: miEAA, NPInter mature

microRNAs (18):
- hsa-miR-1303
- hsa-miR-187-3p
- hsa-miR-221-3p
- hsa-miR-222-3p
- hsa-miR-3121-3p
- hsa-miR-32-3p
- hsa-miR-326
- hsa-miR-330-3p
- hsa-miR-410-3p
- hsa-miR-4263
- hsa-miR-493-3p
- hsa-miR-539-5p
- hsa-miR-548v
- hsa-miR-548x-3p
- hsa-miR-576-3p
- hsa-miR-607
- hsa-miR-670-3p
- hsa-miR-708-3p
